Organism: Homo sapiens
Source: Rat Genome Database disease ontology annotations
Evidence codes: IAGP association of genotype and phenotype

Genes annotated directly (1):
- TTC8 (tetratricopeptide repeat domain 8): IAGP from ClinVar; IAGP from OMIM; IAGP from ClinVar PMID:16308660; 2 more

Disease: retinitis pigmentosa 51
A retinitis pigmentosa that has material basis in mutation in the TTC8 gene on chromosome 14q31.
Identifier: DOID:0110398
Synonyms: RP51
Parent terms: is a retinitis pigmentosa
